PD180104
Homo sapiens, Probes & Drugs

Targets (11):
- HDAC1 (histone deacetylase 1): cellular pActivity 5.46
- HDAC10 (histone deacetylase 10): cellular pActivity 5.46
- HDAC11 (histone deacetylase 11): cellular pActivity 5.46
- HDAC2 (histone deacetylase 2): cellular pActivity 5.46
- HDAC3 (histone deacetylase 3): cellular pActivity 5.46
- HDAC4 (histone deacetylase 4): biochemical pActivity 5.96
- HDAC5 (histone deacetylase 5): biochemical pActivity 6.55
- HDAC6 (histone deacetylase 6): cellular pActivity 5.46
- HDAC7 (histone deacetylase 7): biochemical pActivity 5.75
- HDAC8 (histone deacetylase 8): cellular pActivity 5.46
- HDAC9 (histone deacetylase 9): cellular pActivity 5.46
